# miR-1000-5p

Organism: Drosophila melanogaster
Source: TargetScan Fly 7.2
Method: predicted from conserved seed matches in 3' UTRs; 8mer sites are usually the strongest, then 7mer-m8 and 7mer-A1

Predicted targets whose best site is 7mer-a1 (510):
18w, 5-HT2B, AANATL7, aay, ab, Abi, Abp1, Acer, Act79B, Acyp, Adss, ago, Akh, Alk, alph, AMPKalpha, Amun, Amyrel, AOX1, aPKC, Appl, AstA-R1, Atf3, ATPsyndelta, axed,
bab2, bcd, Bem46, bgm, Blm, bma, Boh1, bol, bon, brat, Brd8, bru3, BtbVII, btsz, ca, cac, Camta, CanA-14F, Cdc42, CdGAPr, cg, CG10137, CG10283, CG10543, CG10600,
CG10803, CG10809, CG10934, CG10959, CG11000, CG11267, CG11983, CG12016, CG12054, CG12081, CG12091, CG12581, CG12594, CG12773, CG12817, CG12880, CG12912, CG12945, CG13023, CG13056, CG13197, CG13369, CG13577, CG13607, CG13630,
CG13705, CG13731, CG13739, CG1387, CG13907, CG13937, CG13954, CG14082, CG14200, CG1421, CG14234, CG14435, CG14606, CG14868, CG15044, CG15099, CG15387, CG15431, CG15465, CG15543, CG15715, CG15760, CG15894, CG16711, CG16779,
CG16799, CG1690, CG16903, CG16974, CG17075, CG17124, CG17159, CG17162, CG17193, CG17270, CG17272, CG17298, CG17321, CG17328, CG17598, CG17724, CG18081, CG18265, CG18675, CG1986, CG2082, CG2150, CG2269, CG2278, CG2663,
CG3065, CG3078, CG31224, CG31323, CG31522, CG31637, CG31687, CG31751, CG32121, CG32642, CG32647, CG32767, CG32809, CG33136, CG33143, CG33203, CG33322, CG34155, CG34347, CG3556, CG4168, CG42233, CG42268, CG42323, CG42346,
CG42450, CG42489, CG42540, CG42613, CG42663, CG42674, CG42699, CG42709, CG42788, CG42831, CG43102, CG43187, CG43231, CG43351, CG43707, CG43736, CG44085, CG44098, CG44153, CG44247, CG44403, CG45002, CG45078, CG45085, CG4629,
CG46311, CG46320, CG46321, CG4829, CG5079, CG5087, CG5098, CG5180, CG5326, CG5535, CG5611, CG5662, CG5854, CG5938, CG6051, CG6398, CG6497, CG6565, CG6996, CG7378, CG7453, CG7611, CG7653, CG7766, CG7781,
CG8006, CG8301, CG8468, CG9003, CG9016, CG9084, CG9164, CG9411, CG9705, CG9896, CG9919, chn, chrb, Cht6, CkIIbeta, cmpy, Coa7, corto, Cpes, Cpr49Ah, Cralbp, crol, csw, ct, CTCF,
cu, CycG, Cyp12d1-p, Cyp4aa1, DCTN3-p24, Df31, Dg, Dhit, Diedel3, DIP-alpha, DIP-delta, dnr1, Dop1R1, Dora, Dpm2, dpr1, dpr11, dpr3, dpr6, Drep1, Drep2, Drep4, drn, Dscam2, Dtwd2,
dyl, Eaat2, eas, eEF1gamma, Efa6, egh, eIF2Bdelta, eIF3d2, eIF4EHP, Eip63E, elav, Elk, emp, enc, EndoA, EndoB, Epp, epsilonCOP, esn, ewg, Exo84, fau, fax, Fife, firl,
flfl, FMRFaR, fmt, foi, fok, FoxK, Frq1, Fur1, Gagr, Gbeta13F, Gbp3, Ggamma30A, Gk2, Glut1, Glut4EF, GlyT, Gp150, Gprk2, gprs, Gr43a, grp, gsb, gw, HDAC4, heix,
hop, Hr3, hth, IA-2, Idh3a, Ilp6, ImpE1, inaF-B, inaF-D, inc, Jarid2, jim, kairos, Kat60, kcc, kdn, Klp98A, kmr, ko, Kr-h1, krimp, Ktl, Kul, l(3)neo38, Lam,
Larp4B, Letm1, LIMK1, Lnk, mAChR-A, mbl, Mbs, MED19, MED24, Mef2, Men-b, Met, metro, Mettl3, Mgat4a, Mid1, mim, Mkp3, Mnt, Mo25, Moe, MP1, msps, mthl1, mub,
mura, Myc, Myo95E, Naa15-16, nAChRalpha3, nAChRalpha5, nAChRalpha7, nAChRbeta1, Naus, Nckx30C, ND-B14.5AL, Ndc1, nej, nerfin-1, NfI, ninaA, Nmda1, norpA, Nrk, Nxf3, Oga, ome, Or45a, osa, OtopLc,
otp, p23, Pak, PAN3, parvin, Pcif1, pcs, pcx, Pdp1, Phb1, PhKgamma, PIG-L, pio, PIP5K59B, pk, Pka-C1, plum, pnt, pod1, Polr3H, Pos, pot, Prim1, Proc, ProRS-m,
Prosap, Prx2, Ptx1, Pus7, pxb, qkr54B, r-cup, Rab1, Rap1, Rbcn-3B, Rbfox1, Rbp9, Rep, Reps, Rgk3, Rgl, RhoGAP100F, RhoGAP19D, RhoGAP5A, RhoGEF2, RNF220, robo1, rogdi, RpL26, rush,
s-cup, S6k, S6kII, sca, Scp2, SdhA, Sec8, shep, side, side-VI, side-VIII, sif, SIFaR, Sik2, sim, simj, Sin3A, SK, slmb, SLO2, smog, sns, Sos, SP1173, Spn77Ba,
SPoCk, SppL, SPR, SRPK, ssp2, stau, stnB, Strip, su(w[a]), sunz, Sur-8, Syn1, Synd, Syngr, Syp, Syt1, Syt4, tamo, Tao, tbc, tei, Ten-a, TH1, tipE, Tmtc2,
Tnks, Tob, Toll-6, tou, Traf4, Trhn, trio, trol, Trpgamma, TrpRS, tup, tyf, UbcE2H, Ubx, unc-104, unk, upd1, uri, Usf, VGAT, Vha44, Vha55, Vha68-1, VhaSFD, vib,
vimar, Vps28, Vrp1, vvl, wat, wdb, Wdr62, wupA, X11L, zip

Predicted targets whose best site is 7mer-m8 (88):
2mit, Abca3, Ace, alka, brp, CG12605, CG13404, CG14314, CG1907, CG31191, CG33181, CG42240, CG42340, CG42700, CG43367, CG43732, CG43861, CG46244, CG46307, CG46318, CG5191, CG7990, CG9098, CG9760, coro,
Cpr65Aw, cpx, Crag, dpy, Dscam4, Dys, Fili, GluClalpha, Got1, Gyc88E, haf, hb, Hk, Hs2st, Hsepi, hwt, ics, inv, kon, lap, Liprin-beta, Lkb1, loaf, Mekk1, mgl,
MKP-4, mspo, mxt, Myd88, nAChRalpha1, Nak, nmo, nSyb, orb, P5CDh1, para, Pde9, ple, pros, qvr, Rbp1, Rbp6, Rift, Rnf146, roq, RtGEF, Sap47, Sdb, Sema2b, Sfxn1-3,
sm, sna, Snp, stc, Syn, Teh1, tinc, tll, tok, Trpm, Tsen15, U4-U6-60K, Ube3a

Predicted targets whose best site is 8mer (119):
AhcyL1, Amt, AP-1gamma, bgcn, byn, c11.1, Cad87A, CARPA, CARPB, CCAP-R, CG10444, CG10804, CG11425, CG12617, CG13384, CG14431, CG14829, CG14856, CG14989, CG15142, CG1607, CG1640, CG16854, CG18480, CG18549,
CG3014, CG30344, CG31688, CG32017, CG32249, CG32432, CG32544, CG3376, CG34355, CG42259, CG42541, CG43066, CG43291, CG44428, CG46310, CG4743, CG6168, CG6462, CG7272, CG7785, CG8249, CG8641, CG9674, Corin, Csgalnact,
CtBP, Cyp4g15, Ddr, DPCoAC, Eaat1, Fatp1, Frl, galectin, GC1, GLS, hbs, hep, Hmgs, Hs6st, ich, ihog, Inx2, Irk1, lig, mAChR-B, mAcon1, mamo, mei-P26, mirr, Mkk4,
Mppe, MRP, Mrp5, msi, NaCP60E, net, Nhe2, NimC3, nord, Nplp1, Nt5a, Nuak, oaf, Octalpha2R, Pdxk, PIG-Z, por, ppk, Rab3, repo, Rim, sba, sd, sel, SerT,
sfl, shakB, side-III, sigmar, slgA, Slob, slpr, sol, stol, sut1, Syt12, ths, tin, tj, Tpst, ttv, ush, VGlut, zfh1
